vibrissa inner root sheath
Mus musculus, Alliance of Genome Resources curated wild-type expression

Identifier: EMAPA:36477
Parent terms: part of vibrissa root sheath
Aspect: anatomical structure

Genes expressed here (17):
- Sostdc1 (sclerostin domain containing 1): (TS26, RNA in situ) PMID:14623234
- Bmp4 (bone morphogenetic protein 4): (TS24, RNA in situ) PMID:7589793
- Xbp1 (X-box binding protein 1): (TS26, RNA in situ) PMID:7693055
- Ccn5 (cellular communication network factor 5): (TS24, immunohistochemistry) PMID:18481203
- Krt14 (keratin 14): (TS24, immunohistochemistry) PMID:11731231; (TS28, immunohistochemistry) PMID:11731231
- Ccn2 (cellular communication network factor 2): (TS24, immunohistochemistry) PMID:18481203
- Ctnnb1 (catenin beta 1): (TS28, immunohistochemistry) PMID:11731231
- Tgfb2 (transforming growth factor, beta 2): (TS24, RNA in situ) PMID:2015789
- Fosb (Fos B proto-oncogene, AP-1 transcription factor subunit): (TS25, immunohistochemistry) PMID:8668344
- Tcf7l1 (transcription factor 7 like 1 (T cell specific, HMG box)): (TS28, immunohistochemistry) PMID:11731231
- Id4 (inhibitor of DNA binding 4): (TS24, RNA in situ) PMID:8922523
- Shh (sonic hedgehog signaling molecule): (TS24, RNA in situ) PMID:7589793
- Tgfb1 (transforming growth factor, beta 1): (TS24, RNA in situ) PMID:2015789
- Tcf7l2 (transcription factor 7 like 2, T cell specific, HMG box): (TS28, immunohistochemistry) PMID:11731231
- Prdm1 (PR domain containing 1, with ZNF domain): (TS24, immunohistochemistry) PMID:22115758
- Lhx2 (LIM homeobox protein 2): (TS26, immunohistochemistry) PMID:22115758; (TS27, immunohistochemistry) PMID:22115758; 1 more
- Tgfb3 (transforming growth factor, beta 3): (TS24, RNA in situ) PMID:2015789
